Relations of Homo sapiens PASK in curated interaction databases, through Pathway Commons

PASK interacts with ADAMTS13 (BioGRID) [PMID 33961781]; AGO1 (BioGRID) [PMID 24778252]; AGO2 (BioGRID) [PMID 24778252, 33961781]; AKAP8 (BioGRID) [PMID 35271311]; ALDH3B1 (BioGRID) [PMID 33961781]; AP1G1 (BioGRID) [PMID 24778252]; ATG16L1 (BioGRID) [PMID 37689310]; AURKA (IntAct/BioGRID) [PMID 26186194, 28514442, 33961781]; B2M (IntAct) [PMID 28169297]; B9D2 (IntAct/BioGRID) [PMID 26638075]; BAG6 (BioGRID) [PMID 24778252]; C2CD4B (BioGRID) [PMID 33961781]; CCDC14 (BioGRID) [PMID 34079125]; CCL26 (BioGRID) [PMID 33961781]; CCN6 (BioGRID) [PMID 33961781]; CCNF (BioGRID) [PMID 36114006]; CDK20 (BioGRID) [PMID 33961781]; CEP44 (IntAct/BioGRID) [PMID 26638075]; CEP78 (BioGRID) [PMID 24778252]; CNOT9 (BioGRID) [PMID 29395067]; CREB1 (IntAct) [PMID 21418524]; CTAG1A (BioGRID) [PMID 33961781]; CTAG1B (BioGRID) [PMID 33961781]; CTSG (BioGRID) [PMID 33961781]; CUL3 (BioGRID) [PMID 35563538].
PASK interacts with DCLRE1C (BioGRID) [PMID 26186194]; DCTN2 (BioGRID) [PMID 34079125]; DEF8 (IntAct/BioGRID) [PMID 28514442, 33961781]; DHFR2 (BioGRID) [PMID 34079125]; DHRS2 (BioGRID) [PMID 33961781]; DNA2 (BioGRID) [PMID 33961781]; DNAJB13 (BioGRID) [PMID 33957083]; DNASE2B (BioGRID) [PMID 26186194, 33961781]; DYRK2 (IntAct) [PMID 32707033]; EEF1A1 (IntAct) [PMID 21418524]; EGLN3 (BioGRID) [PMID 26972000]; EIF4ENIF1 (IntAct) [PMID 21418524]; ELP1 (BioGRID) [PMID 24778252]; EMILIN3 (BioGRID) [PMID 24778252, 33961781]; ENDOV (BioGRID) [PMID 33961781]; ERCC6L (BioGRID) [PMID 35271311]; FAM110D (BioGRID) [PMID 33961781]; FAM120A (BioGRID) [PMID 24778252]; FAM120AOS (BioGRID) [PMID 33961781]; FAM43A (BioGRID) [PMID 33961781]; FBL (IntAct/BioGRID) [PMID 17353931]; FBXO10 (BioGRID) [PMID 33961781]; FGA (IntAct) [PMID 21418524]; FGF11 (BioGRID) [PMID 33961781]; FOXD4 (BioGRID) [PMID 33961781].
PASK interacts with FOXD4L6 (BioGRID) [PMID 33961781]; FRMD1 (IntAct/BioGRID) [PMID 28514442, 33961781]; FXN (IntAct) [PMID 21418524]; GOLGA1 (BioGRID) [PMID 34079125]; GSK3A (BioGRID) [PMID 36779422]; GSK3B (BioGRID) [PMID 36779422]; GTF3C2 (BioGRID) [PMID 24778252]; GTF3C4 (BioGRID) [PMID 33961781]; GYS1 (IntAct) [PMID 21418524]; GZMH (BioGRID) [PMID 33961781]; HJURP (BioGRID) [PMID 24778252]; HSCB (IntAct/BioGRID) [PMID 28380382]; HSP90AA1 (BioGRID) [PMID 22939624]; HSP90AB1 (IntAct) [PMID 22939624]; HSPB1 (IntAct) [PMID 21418524]; IGSF5 (BioGRID) [PMID 33961781]; IL2RA (IntAct) [PMID 21418524]; INHBE (BioGRID) [PMID 33961781]; IQCF2 (BioGRID) [PMID 33961781]; IQCN (IntAct/BioGRID) [PMID 28514442, 33961781]; IQGAP3 (BioGRID) [PMID 24778252]; IRAK1 (IntAct/BioGRID) [PMID 32707033]; IRS1 (BioGRID) [PMID 9761740]; JPH2 (IntAct) [PMID 21418524]; KCNH2 (IntAct) [PMID 21418524].
PASK interacts with KLHL14 (BioGRID) [PMID 33961781]; KLK15 (BioGRID) [PMID 33961781]; KLK5 (IntAct/BioGRID) [PMID 26186194, 28514442, 33961781]; KRT8 (IntAct) [PMID 21418524]; LAS1L (BioGRID) [PMID 24778252]; LINC01588 (BioGRID) [PMID 33961781]; LMNA (IntAct) [PMID 21418524]; LMNB1 (IntAct) [PMID 21418524]; MAP2K2 (BioGRID) [PMID 33961781]; MAP7 (BioGRID) [PMID 24778252]; MAPT (IntAct) [PMID 21418524]; MET (IntAct) [PMID 21418524]; MFAP5 (BioGRID) [PMID 33961781]; MKI67 (BioGRID) [PMID 24778252]; NCF1 (IntAct) [PMID 21418524]; NDP (BioGRID) [PMID 33961781]; NFATC4 (IntAct) [PMID 21418524]; NINL (BioGRID) [PMID 26485645]; NLK (IntAct/BioGRID) [PMID 23602568]; NOL9 (BioGRID) [PMID 24778252]; NOM1 (BioGRID) [PMID 24778252]; NOXO1 (BioGRID) [PMID 33961781]; NPAS1 (BioGRID) [PMID 33961781]; OBSL1 (BioGRID) [PMID 24778252]; ODAPH (BioGRID) [PMID 33961781].
PASK interacts with PDX1 (IntAct) [PMID 21418524]; PFKFB1 (IntAct) [PMID 21418524]; PHKB (IntAct) [PMID 21418524]; PIAS1 (IntAct) [PMID 21418524]; PIF1 (BioGRID) [PMID 33961781]; PIK3R1 (BioGRID) [PMID 9761740]; PKD1L1-AS1 (IntAct/BioGRID) [PMID 28514442, 33961781]; PKIA (IntAct) [PMID 21418524]; PLK1 (BioGRID) [PMID 25659891]; PODN (BioGRID) [PMID 33961781]; POU2F1 (BioGRID) [PMID 35271311]; PPP1CA (IntAct) [PMID 21418524]; PRG2 (IntAct/BioGRID) [PMID 26186194, 28514442, 33961781]; PRKAA1 (BioGRID) [PMID 22065581]; PRKN (IntAct/BioGRID) [PMID 26186194, 28514442, 33961781]; PRPF6 (BioGRID) [PMID 24778252]; PRR14L (BioGRID) [PMID 24778252]; PSMB1 (IntAct/BioGRID) [PMID 17353931]; PTPN18 (BioGRID) [PMID 33961781]; RAB11FIP1 (IntAct) [PMID 21418524]; RAB4A (IntAct) [PMID 21418524]; RAD50 (BioGRID) [PMID 24778252]; RASL10B (IntAct/BioGRID) [PMID 28514442, 33961781]; RECQL4 (BioGRID) [PMID 24778252, 29229926]; RFPL2 (BioGRID) [PMID 26186194].
PASK interacts with RPS6 (IntAct) [PMID 21418524]; RPUSD3 (BioGRID) [PMID 33961781]; SENP5 (BioGRID) [PMID 24778252]; SF3B3 (BioGRID) [PMID 33961781]; SFRP4 (BioGRID) [PMID 26186194, 33961781]; SLX4IP (BioGRID) [PMID 31495888]; STK16 (IntAct/BioGRID) [PMID 17353931]; TAF6L (BioGRID) [PMID 24778252]; TAFA3 (IntAct/BioGRID) [PMID 28514442, 33961781]; THAP12 (BioGRID) [PMID 24778252]; TIMP3 (BioGRID) [PMID 33961781]; TNS3 (BioGRID) [PMID 28675297]; TRIM41 (IntAct/BioGRID) [PMID 28514442]; TRIM66 (BioGRID) [PMID 31753913]; TRMT2A (IntAct/BioGRID) [PMID 24778252, 28514442, 33961781]; TRMU (BioGRID) [PMID 33961781]; UPP1 (BioGRID) [PMID 33961781]; UVRAG (IntAct) [PMID 20562859]; VASP (BioGRID) [PMID 34079125]; VCL (BioGRID) [PMID 34079125]; VTN (IntAct) [PMID 21418524]; WDR5 (IntAct/BioGRID) [PMID 17353931]; WDR90 (BioGRID) [PMID 33961781]; WNT10A (BioGRID) [PMID 33961781]; WNT2 (BioGRID) [PMID 33961781].
PASK interacts with WNT4 (IntAct/BioGRID) [PMID 26186194, 28514442, 33961781]; WNT7A (IntAct/BioGRID) [PMID 28514442, 33961781]; XPO1 (BioGRID) [PMID 26673895]; ZBBX (BioGRID) [PMID 33961781]; ZBTB21 (BioGRID) [PMID 24778252]; ZBTB24 (BioGRID) [PMID 24778252]; ZNF550 (IntAct/BioGRID) [PMID 28514442, 33961781]; ZNF574 (BioGRID) [PMID 24778252]; ZNF628 (BioGRID) [PMID 24778252]; ZNF638 (BioGRID) [PMID 24778252]; ZNF768 (BioGRID) [PMID 24778252].